# MSpapa

Organism: Caenorhabditis elegans
Source: Alliance of Genome Resources curated wild-type expression

embryonic cell

Genes expressed here (5):
- elt-6 (Transcription factor elt-6): (Nematoda Life Stage, in situ reporter) PMID:11532911
- egl-18 (Putative transcription factor egl-18): (Nematoda Life Stage, in situ reporter) PMID:11532911
- pha-4 (Defective pharyngeal development protein 4): (Nematoda Life Stage, immunohistochemistry) PMID:9649499
- med-1 (GATA-type domain-containing protein): (Nematoda Life Stage, in situ reporter) PMID:11463373
- hlh-2 (Helix-loop-helix protein hlh-2): (Nematoda Life Stage, immunohistochemistry) PMID:9187144

Identifier: WBbt:0006672
Parent terms: is a embryonic cell
